embryonic/larval aorta
Drosophila melanogaster, Alliance of Genome Resources curated wild-type expression

The embryonic/larval dorsal vessel from its anterior tip to the middle of segment 4, where it broadens to become the heart (Campos-Ortega and Hartenstein, 1997). Its anterior end is a funnel-shaped cardiac outflow tract (Zmojdzian et al., 2008).

Identifier: FBbt:00001674
Synonyms: larval aorta
Parent terms: is a multicellular structure; part of embryonic/larval dorsal vessel

Genes expressed here (15):
- Mhc (Myosin heavy chain): (embryonic stage 16, immunohistochemistry) PMID:12397110
- prc (pericardin): (embryonic stage 16, immunohistochemistry) PMID:15282158
- wg (wingless): (pupal stage P6, immunohistochemistry) PMID:16284119
- Mef2 (Myocyte enhancer factor 2): (embryonic stage 16, immunohistochemistry) PMID:12397110
- Ubx (Ultrabithorax): (embryonic stage, immunohistochemistry) PMID:12223408
- Tl (Toll): (embryonic stage 16, immunohistochemistry) PMID:15870289; (embryonic stage 16, RNA in situ) PMID:15870289
- Mp (Multiplexin): (embryonic stage 16, RNA in situ) PMID:19469789
- Oct-TyrR (Octopamine-Tyramine receptor): (third instar larval stage, in situ reporter) PMID:25743690
- Crz (Corazonin): (third instar larval stage, RNA in situ) PMID:15669053
- how (held out wings): (embryonic stage 16, northern) PMID:9169854; (embryonic stage 15, protein expression) PMID:9169854; 7 more
- hth (homothorax): (embryonic stage 16, immunohistochemistry) PMID:15282158
- Piezo (piezo): (third instar larval stage, in situ reporter) PMID:22343891
- sd (scalloped): (embryonic stage 16, in situ reporter) PMID:18987343
- ITP (Ion transport peptide): (larval stage, immunohistochemistry) PMID:18418898
- Antp (Antennapedia): (embryonic stage 17, RNA in situ) PMID:1976090
